Organism: Homo sapiens
Source: Enrichr library Rummagene signatures
Set type: gene sets mined from supplementary tables of open-access papers
Resource: https://rummagene.com/

Labelled up (11):
- ANGPTL4 (angiopoietin like 4)
- ATOSA (atos homolog A)
- DPP8 (dipeptidyl peptidase 8)
- EIF3A (eukaryotic translation initiation factor 3 subunit A)
- HGD (homogentisate 1,2-dioxygenase)
- LBP (lipopolysaccharide binding protein)
- PCCB (propionyl-CoA carboxylase subunit beta)
- SIN3A (SIN3 transcription regulator family member A)
- SLC30A1 (solute carrier family 30 member 1)
- WDR26 (WD repeat domain 26)
- ZSCAN30 (zinc finger and SCAN domain containing 30)

Set: PMC4628260-12885 2015 1814 MOESM3 ESM.xls-Sub Up-Unnamed 1
Study: PMC4628260
